Hermansky-Pudlak syndrome 10
Drosophila melanogaster, Alliance of Genome Resources disease annotations

A Hermansky-Pudlak syndrome characterized by infantile onset of immunodeficiency, oculocutaneous albinism, and severe neurologic impairment, including severely delayed global development and intractable seizures that has material basis in homozygous mutation in the AP3D1 gene on chromosome 19p13.

Identifier: DOID:0061300
Synonyms: AP3D1-RELATED CONDITION; HPS10
Parent terms: is a Hermansky-Pudlak syndrome
Evidence codes: IEA electronic annotation

Associated genes (1):
- g (garnet): implicated via orthology, IEA based on AP3D1 (Hsa)
